Organism: Homo sapiens
Source: Enrichr library Rummagene signatures
Set type: gene sets mined from supplementary tables of open-access papers
Resource: https://rummagene.com/

Labelled up (221):
SEMA3D SLC9A3 LRP2 SLC2A10 EXPH5 RUNX2 IL17RD FAM229A SERPINB2 COL13A1 GXYLT2 HS3ST2 SPACA9 NBEA GPR155 H2AC8 TAGLN ATP10D RAG1 TMEM163 CXCL14 PIP5K1C KRTAP19-3 NECTIN1 LHX4
MAL2 SLC2A8 CHD5 TMED4 KIF27 CDKN2B CCDC92 TBC1D19 IL10 SLC24A4 CYP1A1 NKD1 VIPR1 IL24 GNAL KRTAP19-6 LRRN3 SLIT2 SLC35F1 HSPA1A EPB41L4A RAB30 ARTN ZEB1 DCHS2
MSRB2 KRCC1 JUND TTLL1 GREM2 OTUD7A H2AC4 MYO1D MYOM1 TMEM80 LMO2 PAM LTBP1 BDNF FAM227A CCN2 TMEM158 GPR55 PRDM1 PDE5A E2F5 TNFRSF11B ZDHHC14 INA FOXP2
KIF26B TNC CELSR3 HCN2 COL16A1 LRRC55 NPTX1 ALS2CL LRRC27 MCOLN3 BMF PLPPR2 HOXB8 GAD1 SYNPO2 SDC2 TMEM132C EVI5L SLC16A8 ZAP70 RBP1 TCHH DYNLRB1 SNX15 CCDC157
ABTB3 PAQR9 BIK CADPS COLGALT2 CCL2 ALPK2 GOLGA7B PHLDB2 RTN4RL1 PIGZ NRP1 PALMD GLI3 IGLON5 MAPK8IP2 AJAP1 JAM2 MAP2 ATP6V0E2 PDE7B ENPP2 ITGA1 TPRG1L FRG2
ERICH2 JUN TENM1 SLC25A27 H2BC5 SOX4 FRAS1 CYP39A1 PDGFD CD101 DUSP8 KRT80 PIK3R2 ADRA2C VGLL3 FRG2C DDA1 SIDT2 RDH10 CCM2 SBK1 FIBCD1 SPOCK1 SLC1A3 PLXNB1
TMEM8B ACTG2 SAMD12 HSPA1B CRIM1 SORBS2 GABRG3 INKA2 AHR ZNRF3 CASS4 PKIB CACFD1 MRAS PTGS2 PARD3B GLRB KCNJ2 FUCA1 GFPT2 SMCO2 TMEM47 ZNF385C DKK1 LURAP1L
PTGER4 MAPRE3 SSBP2 ZFHX2 ANXA1 CASZ1 PCDHGA8 NOXA1 SOCS2 MYOF KRTAP19-5 LIX1 SLC22A5 CDKN2A ANKRD1 NDST3 B3GALT4 PDP1 PLCD3 AMT FRG2B CTNNA2 STAT4 TDO2 PCYOX1L
ZNF121 NR2F1 VASN CCN1 ZNF606 CPA4 SMAD3 OTULINL TMEM178B RAB3C SAMD5 CDK15 FLRT3 GZMA HAP1 PTPRZ1 RASGRP1 IDUA JUP ARHGEF3 KRTAP19-1

Gene list: PMC4595011-pgen.1005555.s001.xlsx-COMMONLY UP-regulated-Ensembl Gene Id
Study: PMC4595011
